Phenotype: Chronic decreased circulating total IgG concentration
Species: Homo sapiens
Database: Human Phenotype Ontology gene annotations
Description: A lasting reduction beneath the normal level of total immunoglobulin G (IgG) in the blood.
Identifier: HP:0032134
Synonyms: Chronic decreased total IgG in blood
Parent terms: is a Decreased circulating total IgG concentration

Genes with this phenotype in their diseases (4):
- ATP6AP1 (ATPase H+ transporting accessory protein 1): immunodeficiency 47 (OMIM:300972, 9/10)
- CD19 (CD19 molecule): immunodeficiency, common variable, 3 (OMIM:613493, 4/4)
- CD81 (CD81 molecule): immunodeficiency, common variable, 6 (OMIM:613496, 1/1)
- MS4A1 (membrane spanning 4-domains A1): immunodeficiency, common variable, 5 (OMIM:613495, 1/1)
